Organism: Caenorhabditis elegans
Source: WormEnrichr library Anatomic Associations WormBase 2018
Set type: genes associated with an anatomical structure

Genes (142):
- arrd-4 (Arrestin C-terminal-like domain-containing protein)
- asna-1 (ATPase asna-1)
- bra-1 (MYND-type domain-containing protein)
- C33A12.4 (TFIP11)
- cam-1 (Tyrosine-protein kinase receptor cam-1)
- cank-26 (Cilia- and flagella-associated protein 157)
- ceh-13 (Homeobox protein ceh-13)
- clc-6 (Clc-like protein)
- clhm-1 (Calcium homeostasis modulator protein)
- cng-1 (Cyclic nucleotide-binding domain-containing protein)
- cng-2 (Cyclic nucleotide-binding domain-containing protein)
- cng-3 (Cyclic nucleotide-binding domain-containing protein)
- cnx-1 (Calnexin)
- coq-8 (Atypical kinase coq-8, mitochondrial)
- daf-25 (Dauer abnormal formation protein 25)
- daf-28 (uncharacterized protein)
- daf-37 (G-protein coupled receptor daf-37)
- daf-38 (G-protein coupled receptor daf-38)
- daf-41 (Co-chaperone protein daf-41)
- daf-7 (Dauer larva development regulatory growth factor daf-7)
- daf-8 (Smad protein daf-8)
- dcar-1 (G-protein coupled receptors family 1 profile domain-containing protein)
- dop-5 (G-protein coupled receptors family 1 profile domain-containing protein)
- dop-6 (G-protein coupled receptors family 1 profile domain-containing protein)
- dyf-11 (TRAF3-interacting protein 1)
- dyf-2 (WD repeat-containing protein dyf-2)
- dyf-3 (Clusterin-associated protein 1 homolog)
- efn-2 (Ephrin RBD domain-containing protein)
- egl-43 (Zinc finger protein egl-43)
- eri-6 (Enhanced RNAI (RNA interference))
- eri-7 (Enhanced RNAI (RNA interference))
- flp-10 (FMRF-Like Peptide)
- flp-21 (GLGPRPLRF-amide)
- flp-7 (TPMQRSSMVRF-amide 2)
- frpr-18 (FMRFamide peptide receptor frpr-18)
- gcs-1 (Glutamate--cysteine ligase)
- gcy-1 (Receptor-type guanylate cyclase gcy-1)
- gcy-2 (pseudo)
- gcy-27 (Receptor-type guanylate cyclase gcy-27)
- gcy-3 (Guanylate cyclase;Receptor-type guanylate cyclase gcy-3)
- glp-1 (glp-1/Notch intracellular domain)
- gon-1 (A disintegrin and metalloproteinase with thrombospondin motifs gon-1;Peptidase M12B domain-containing protein)
- gpa-1 (Guanine nucleotide-binding protein alpha-1 subunit)
- gpa-10 (Guanine nucleotide-binding protein alpha-10 subunit)
- gpa-14 (Guanine nucleotide-binding protein alpha-14 subunit)
- gpa-4 (Guanine nucleotide-binding protein alpha-4 subunit)
- gpa-5 (Guanine nucleotide-binding protein alpha-5 subunit)
- gpa-6 (Guanine nucleotide-binding protein alpha-6 subunit)
- gpc-1 (Guanine nucleotide-binding protein subunit gamma)
- hlh-29 (BHLH domain-containing protein)
- ida-1 (Receptor-type tyrosine-protein phosphatase-like ida-1)
- ift-81 (Intraflagellar transport protein 81 homolog)
- ins-1 (Insulin-like peptide INSL5)
- ins-22 (putative insulin-like peptide alpha-type 2)
- ins-26 (INSulin related)
- ins-3 (putative insulin-like peptide beta-type 3)
- ins-32 (INSulin related)
- ins-4 (putative insulin-like peptide beta-type 1)
- ins-5 (Putative insulin-like peptide beta-type 6)
- ins-6 (putative insulin-like peptide beta-type 5)
- ins-7 (Insulin-like peptide 7;putative insulin-like peptide beta-type 4)
- ins-9 (INSulin related)
- inx-18 (Innexin)
- inx-19 (Innexin-19)
- jbts-14 (Transmembrane protein 237 homolog)
- K07C11.10 (BBSome-interacting protein 1)
- kal-1 (WAP-type 'four-disulfide core)
- kin-29 (Serine/threonine-protein kinase kin-29)
- kqt-3 (Potassium voltage-gated channel subfamily KQT member 1)
- lite-1 (High-energy light unresponsive protein 1)
- maph-9 (Protein maph-9)
- mapk-15 (Mitogen-activated protein kinase 15)
- mir-124 (ncRNA)
- mks-5 (Protein fantom)
- myrf-1 (Myelin regulatory factor homolog 1, N-terminal)
- ncam-1 (NCAM (neural cell adhesion molecule) homolog)
- ncs-1 (Neuronal calcium sensor 1)
- nhr-69 (Nuclear hormone receptor family member nhr-69)
- nlp-1 (Neuropeptide-like protein 1)
- nlp-14 (Neuropeptide-Like Protein)
- nlp-18 (Neuropeptide-Like Protein)
- nlp-24 (Neuropeptide-Like Protein)
- nlp-27 (Neuropeptide-Like Protein)
- nlp-5 (Neuropeptide-Like Protein)
- nlp-6 (Neuropeptide-Like Protein)
- nlp-7 (Neuropeptide-like protein 7)
- nlp-9 (Neuropeptide-Like Protein)
- nphp-1 (Nephrocystin-1-like protein)
- nphp-4 (uncharacterized protein)
- npr-15 (Neuropeptide receptor 15)
- npr-17 (putative G-protein coupled receptor C06G4.5)
- npr-22 (Neuropeptide receptor 22)
- npr-5 (G-protein coupled receptors family 1 profile domain-containing protein)
- nssp-62 (Neuropeptide-Like Protein)
- octr-1 (G-protein coupled receptors family 1 profile domain-containing protein)
- odr-4 (Odorant response abnormal protein 4)
- odr-8 (Ufm1-specific protease)
- osm-10 (Major sperm protein)
- osm-3 (Osmotic avoidance abnormal protein 3)
- osm-9 (Ion transport domain-containing protein)
- pdf-1 (Pigment dispersing factor homolog pdf-1)
- peli-1 (Protein pellino)
- pnc-1 (nicotinamidase)
- R102.2 (DUF4440 domain-containing protein)
- rgs-3 (RGS domain-containing protein;Regulator of G-protein signaling rgs-3)
- selt-1.1 (Thioredoxin reductase-like selenoprotein T homolog selt-1.1)
- ser-6 (G-protein coupled receptors family 1 profile domain-containing protein)
- sgk-1 (Serine/threonine-protein kinase sgk-1)
- skn-1 (BZIP domain-containing protein;Protein skinhead-1)
- sma-6 (Serine/threonine-protein kinase receptor sma-6)
- snf-5 (Sodium-dependent transporter snf-5)
- sod-5 (Superoxide dismutase)
- sra-6 (Serpentine receptor class alpha-6)
- srd-1 (Serpentine receptor class delta-1)
- srd-16 (G-protein coupled receptors family 1 profile domain-containing protein)
- srg-36 (Serpentine receptor class gamma)
- srg-37 (Serpentine receptor class gamma)
- srg-41 (Serpentine receptor class gamma)
- srg-47 (Serpentine receptor class gamma-47)
- srx-43 (Serpentine receptor class X-43)
- str-2 (Serpentine receptor class r-10)
- str-3 (Serpentine receptor class r-10)
- tax-2 (Cyclic nucleotide-binding domain-containing protein)
- tax-6 (Serine/threonine-protein phosphatase 2B catalytic subunit)
- tba-9 (Tubulin alpha chain)
- tbb-4 (Tubulin beta-4 chain)
- trak-1 (HAP1 N-terminal domain-containing protein)
- trpa-1 (Ion transport domain-containing protein;Transient receptor potential cation channel subfamily A member 1 homolog)
- ttbk-3 (non-specific serine/threonine protein kinase)
- ttbk-4 (non-specific serine/threonine protein kinase)
- ttbk-5 (non-specific serine/threonine protein kinase)
- ttx-3 (LIM/homeobox protein ttx-3)
- ttx-7 (Inositol monophosphatase ttx-7)
- tub-1 (Tubby protein homolog 1)
- tyra-2 (Tyramine receptor tyra-2)
- unc-3 (Transcription factor unc-3)
- vab-1 (Ephrin receptor 1)
- wrk-1 (Ig-like domain-containing protein)
- Y55D5A.1 (Mediator complex subunit 8)
- zig-2 (Zwei Ig domain protein zig-2)
- zig-3 (Zwei Ig domain protein zig-3)
- zig-4 (Zwei Ig domain protein zig-4)

Set: ASIR(WBbt:0003887)
